sensitive to lithium (part 2 of 3)
Schizosaccharomyces pombe, PomBase single-locus phenotype annotations

A phenotype observed in the vegetative growth phase of the life cycle in which cells show increased sensitivity to lithium ions. Cells stop growing (and may die) at a concentration of lithium ions that allows wild type cells to grow.

Identifier: FYPO:0001719
Synonyms: hypersensitive to lithium; sensitive to lithium during vegetative growth; sensitive to lithium ions
Parent terms: is a increased sensitivity to chemical during vegetative growth

Genes whose perturbation gives this phenotype, continued:
- lsg1: lsg1delta (deletion, cell growth assay) PMID:37787768
- lsk1: lsk1delta (deletion, cell growth assay) PMID:37787768
- lsm1: lsm1delta (deletion, cell growth assay) PMID:37787768
- lsm8: lsm8delta (deletion, cell growth assay) PMID:37787768
- lub1: lub1delta (deletion, cell growth assay) PMID:37787768
- lvs1: lvs1delta (deletion, cell growth assay) PMID:37787768
- lys1: lys1delta (deletion, cell growth assay) PMID:37787768
- lys12: lys12delta (deletion, cell growth assay) PMID:37787768
- lys2: lys2delta (deletion, cell growth assay) PMID:37787768
- lys9: lys9delta (deletion, cell growth assay) PMID:37787768
- maa1: maa1delta (deletion, cell growth assay) PMID:37787768
- mae1: mae1delta (deletion, cell growth assay) PMID:37787768
- mag2: mag2delta (deletion, cell growth assay) PMID:37787768
- mal3: mal3delta (deletion, cell growth assay) PMID:37787768
- mam2: mam2delta (deletion, cell growth assay) PMID:37787768
- mam3: mam3delta (deletion, cell growth assay) PMID:37787768
- mbx1: mbx1delta (deletion, cell growth assay) PMID:37787768
- mbx2 (MADS-box transcription factor): mbx2delta (deletion, cell growth assay) PMID:37787768
- mce1: mce1delta (deletion, cell growth assay) PMID:37787768
- mcl1: mcl1delta (deletion, cell growth assay) PMID:37787768
- mcp3 (protein mcp3): mcp3delta (deletion, cell growth assay) PMID:37787768
- mcp4: mcp4delta (deletion, cell growth assay) PMID:37787768
- mcp6: mcp6delta (deletion, cell growth assay) PMID:37787768
- mcs4: mcs4delta (deletion, cell growth assay) PMID:37787768
- mde4: mde4delta (deletion, cell growth assay) PMID:37787768
- mde7: mde7delta (deletion, cell growth assay) PMID:37787768
- med1: med1delta (deletion, cell growth assay) PMID:37787768
- med18: med18delta (deletion, cell growth assay) PMID:37787768
- med6: med6delta (deletion, cell growth assay) PMID:37787768
- mef2: gfm2delta (deletion, cell viability assay) PMID:34984977
- mel1: mel1delta (deletion, cell growth assay) PMID:37787768
- met1: met1delta (deletion, cell growth assay) PMID:37787768
- met10: met10delta (deletion, cell growth assay) PMID:37787768
- met14: met14delta (deletion, cell growth assay) PMID:37787768
- met16: met16delta (deletion, cell growth assay) PMID:37787768
- met17: met17delta (deletion, cell growth assay) PMID:37787768
- met3: met3delta (deletion, cell growth assay) PMID:37787768
- met8: met8delta (deletion, cell growth assay) PMID:37787768
- meu14: meu14delta (deletion, cell growth assay) PMID:37787768
- meu29: meu29delta (deletion, cell growth assay) PMID:37787768
- meu32: meu32delta (deletion, cell growth assay) PMID:37787768
- mex67: mex67delta (deletion, cell growth assay) PMID:37787768
- mfr1: mfr1delta (deletion, cell growth assay) PMID:37787768
- mga2: mga2delta (deletion, cell growth assay) PMID:37787768
- mib1 (DNAJC11 family protein): mib1delta (deletion, cell growth assay) PMID:37787768
- mid2 (septin ring organizing protein): mid2delta (deletion, cell growth assay) PMID:37787768
- mix23: mix23delta (deletion, cell growth assay) PMID:37787768
- mkt1: mkt1delta (deletion, cell growth assay) PMID:37787768
- mlo1: mlo1delta (deletion, cell growth assay) PMID:37787768
- mmb1: mmb1delta (deletion, cell growth assay) PMID:37787768
- mme1: mme1delta (deletion, cell growth assay) PMID:37787768
- mmf2: mmf2delta (deletion, cell growth assay) PMID:37787768
- mms2 (ubiquitin-conjugating enzyme Mms2): mms2delta (deletion, cell growth assay) PMID:37787768
- mmt1: mmt1delta (deletion, cell growth assay) PMID:37787768
- mni1: mni1delta (deletion, cell viability assay) PMID:34984977
- mnr2: mnr2delta (deletion, cell growth assay) PMID:37787768
- moc3: moc3delta (deletion, cell growth assay) PMID:37787768
- mpa1: mpa1delta (deletion, cell growth assay) PMID:37787768
- mpc2 (pyruvate transmembrane transporter Mpc2): mpc2delta (deletion, cell growth assay) PMID:37787768
- mph1: mph1delta (deletion, cell growth assay) PMID:37787768
- mpn1: mpn1delta (deletion, cell growth assay) PMID:37787768
- mpp6: mpp6delta (deletion, cell growth assay) PMID:37787768
- mrc1: mrc1delta (deletion, cell growth assay) PMID:37787768
- mrf1: mrf1delta (deletion, cell growth assay) PMID:37787768
- mrl1 (cation-dependent mannose-6-phosphate cargo receptor): mrl1delta (deletion, cell growth assay) PMID:37787768
- mrpl44 (mitochondrial 54S ribosomal protein mL53): mrpl44delta (deletion, cell growth assay) PMID:37787768
- mrpl50: mrpl50delta (deletion, cell growth assay) PMID:37787768
- mrs2: mrs2delta (deletion, cell growth assay) PMID:37787768
- mrs3: mrs3delta (deletion, cell growth assay) PMID:37787768
- mrz1: mrz1delta (deletion, cell growth assay) PMID:37787768
- msc1: msc1delta (deletion, cell growth assay) PMID:37787768
- msh1: msh1delta (deletion, cell growth assay) PMID:37787768
- msh2 (DNA mismatch repair protein): msh2delta (deletion, cell growth assay) PMID:37787768
- msn5: msn5delta (deletion, cell growth assay) PMID:37787768
- mss1: mss1delta (deletion, cell growth assay) PMID:37787768
- mss116: mss116delta (deletion, cell growth assay) PMID:37787768
- msy1: msy1delta (deletion, cell growth assay) PMID:37787768
- mtf2: mtf2delta (deletion, cell growth assay) PMID:37787768
- mtg1 (GTPase Mtg1): mtg1delta (deletion, cell viability assay) PMID:34984977
- mti2: mti2delta (deletion, cell growth assay) PMID:37787768
- mtl2: mtl2delta (deletion, cell growth assay) PMID:37787768
- mtl3: mtl3delta (deletion, cell growth assay) PMID:37787768
- mto1: mto1delta (deletion, cell growth assay) PMID:37787768
- mto2: mto2delta (deletion, cell growth assay) PMID:37787768
- mtq2: mtq2delta (deletion, cell growth assay) PMID:37787768
- mug103: mug103delta (deletion, cell growth assay) PMID:37787768
- mug110: mug110delta (deletion, cell growth assay) PMID:37787768
- mug113: mug113delta (deletion, cell growth assay) PMID:37787768
- mug122: mug122delta (deletion, cell growth assay) PMID:37787768
- mug124 (protein mug124): mug124delta (deletion, cell growth assay) PMID:37787768
- mug137: mug137delta (deletion, cell growth assay) PMID:37787768
- mug14: mug14delta (deletion, cell growth assay) PMID:37787768
- mug157: mug157delta (deletion, cell growth assay) PMID:37787768
- mug16: mug16delta (deletion, cell growth assay) PMID:37787768
- mug166: mug166delta (deletion, cell growth assay) PMID:37787768
- mug2 (protein mug2): mug2delta (deletion, cell growth assay) PMID:37787768
- mug24: mug24delta (deletion, cell growth assay) PMID:37787768
- mug4: mug4delta (deletion, cell growth assay) PMID:37787768
- mug58: mug58delta (deletion, cell growth assay) PMID:37787768
- mug64: mug64delta (deletion, cell growth assay) PMID:37787768
- mug65: spo73delta (deletion, cell growth assay) PMID:37787768
- mug68: mug68delta (deletion, cell growth assay) PMID:37787768
- mug8: mug8delta (deletion, cell growth assay) PMID:37787768
- mug86: mug86delta (deletion, cell growth assay) PMID:37787768
- mug98 (protein mug98): mug98delta (deletion, cell growth assay) PMID:37787768
- mus7: mus7delta (deletion, cell growth assay) PMID:37787768
- mus81: mus81delta (deletion, cell growth assay) PMID:37787768
- myo1: myo1delta (deletion, cell growth assay) PMID:37787768
- myo51: myo51delta (deletion, cell growth assay) PMID:37787768
- myo52: myo52delta (deletion, cell growth assay) PMID:37787768
- myp2: myp2delta (deletion, cell growth assay) PMID:37787768
- naa20: naa20delta (deletion, cell growth assay) PMID:37787768
- naa40: naa40delta (deletion, cell growth assay) PMID:37787768
- naa50: naa50delta (deletion, cell growth assay) PMID:37787768
- nab3 (poly(A)-binding protein Nab3): nab3delta (deletion, cell growth assay) PMID:37787768
- nap1: nap1delta (deletion, cell growth assay) PMID:37787768
- nbl1: nbl1delta (deletion, cell growth assay) PMID:37787768
- nbr1: nbr1delta (deletion, cell growth assay) PMID:37787768
- nbs1: nbs1delta (deletion, cell growth assay) PMID:37787768
- nca2: nca2delta (deletion, cell growth assay) PMID:37787768
- nce103: nce103delta (deletion, cell growth assay) PMID:37787768
- ndi1: ndi1delta (deletion, cell growth assay) PMID:37787768
- nem1: nem1delta (deletion, cell growth assay) PMID:37787768
- new11 (Schizosaccharomyces specific protein New11): new11delta (deletion, cell growth assay) PMID:37787768
- new25: new25delta (deletion, cell growth assay) PMID:37787768
- nhe1: nhe1-G366A (amino_acid_mutation, Not assayed or wild type, cell growth assay) PMID:29038548; nhe1-G372A (amino_acid_mutation, Not assayed or wild type, cell growth assay) PMID:29038548; nhe1-E392A (amino_acid_mutation, Not assayed or wild type, cell growth assay) PMID:29038548; 83 more
- nht1: nht1delta (deletion, cell growth assay) PMID:37787768
- nop16: nop16delta (deletion, cell growth assay) PMID:37787768
- not2: not2delta (deletion, cell growth assay) PMID:37787768
- npp1: npp1delta (deletion, cell growth assay) PMID:37787768
- nrg1 (amino-acid permease): nrg1delta (deletion, cell growth assay) PMID:37787768
- nta1: nta1delta (deletion, cell growth assay) PMID:37787768
- nto1: nto1delta (deletion, cell growth assay) PMID:37787768
- ntp1: ntp1delta (deletion, cell growth assay) PMID:37787768
- num1: num1delta (deletion, cell growth assay) PMID:37787768
- nup132: nup132delta (deletion, cell growth assay) PMID:37787768
- nup184: nup184delta (deletion, cell growth assay) PMID:37787768
- nup37: nup37delta (deletion, cell growth assay) PMID:37787768
- nup40: nup40delta (deletion, cell growth assay) PMID:37787768
- nup60: nup60delta (deletion, cell growth assay) PMID:37787768
- nur1: nur1delta (deletion, cell growth assay) PMID:37787768
- nus1: nus1delta (deletion, cell growth assay) PMID:37787768
- nxt1: nxt1delta (deletion, cell growth assay) PMID:37787768
- nxt3: nxt3delta (deletion, cell growth assay) PMID:37787768
- obr1: obr1delta (deletion, cell growth assay) PMID:37787768
- oca3: oca3delta (deletion, cell growth assay) PMID:37787768
- oca8: oca8delta (deletion, cell growth assay) PMID:37787768
- oct1: oct1delta (deletion, cell growth assay) PMID:37787768
- ofd1: ofd1delta (deletion, cell growth assay) PMID:37787768
- ogm1 (ER membrane protein O-mannosyltransferase Ogm1): ogm1delta (deletion, cell growth assay) PMID:37787768
- ogm4: ogm4delta (deletion, cell growth assay) PMID:37787768
- oma1: oma1delta (deletion, cell growth assay) PMID:37787768
- omh3: omh3delta (deletion, cell growth assay) PMID:37787768
- omh5: omh5delta (deletion, cell growth assay) PMID:37787768
- omh6: omh6delta (deletion, cell growth assay) PMID:37787768
- opt3: opt3delta (deletion, cell growth assay) PMID:37787768
- osh2: osh2delta (deletion, cell growth assay) PMID:37787768
- osh41: osh41delta (deletion, cell growth assay) PMID:37787768
- osh42: osh42delta (deletion, cell growth assay) PMID:37787768
- oss1: oss1delta (deletion, cell growth assay) PMID:37787768
- otu1: otu1delta (deletion, cell growth assay) PMID:37787768
- otu2: otu2delta (deletion, cell growth assay) PMID:37787768
- paf1: paf1delta (deletion, cell growth assay) PMID:37787768
- pan1: pan1delta (deletion, cell growth assay) PMID:37787768
- pan5 (2-dehydropantoate 2-reductase): pan5delta (deletion, cell growth assay) PMID:37787768
- par1: par1delta (deletion, cell growth assay) PMID:11380623
- pas1: pas1delta (deletion, cell growth assay) PMID:37787768
- pck1: pck1delta (deletion, cell growth assay) PMID:37787768
- pcs60: pcs60delta (deletion, cell growth assay) PMID:37787768
- pcy1: pcy1delta (deletion, cell growth assay) PMID:37787768
- pdc2: pdc2delta (deletion, cell growth assay) PMID:37787768
- pdi5: pdi5delta (deletion, cell growth assay) PMID:37787768
- pdk1: pdk1delta (deletion, cell growth assay) PMID:37787768
- pdp2: pdp2delta (deletion, cell growth assay) PMID:37787768
- pdr16: pdr16delta (deletion, cell growth assay) PMID:37787768
- pdx1: pdx1delta (deletion, cell growth assay) PMID:37787768
- pef1: pef1delta (deletion, cell growth assay) PMID:37787768
- pek1: pek1delta (deletion, cell viability assay) PMID:34984977
- pep3: pep3delta (deletion, cell growth assay) PMID:37787768
- pep7: pep7delta (deletion, cell growth assay) PMID:37787768
- pet1 (phosphoenolpyruvate transmembrane transporter Pet1): pet1delta (deletion, cell growth assay) PMID:37787768
- pet117 (Pet117 cytochrome c oxidase assemby protein): pet117delta (deletion, cell growth assay) PMID:37787768
- pet127: pet127delta (deletion, cell growth assay) PMID:37787768
- pet3: pet3delta (deletion, cell growth assay) PMID:37787768
- pex1: pex1delta (deletion, cell growth assay) PMID:37787768
- pex13: pex13delta (deletion, cell growth assay) PMID:37787768
- pex19: pex19delta (deletion, cell growth assay) PMID:37787768
- pex3: pex3delta (deletion, cell growth assay) PMID:37787768
- pex5: pex5delta (deletion, cell growth assay) PMID:37787768
- pex6: pex6delta (deletion, cell growth assay) PMID:37787768
- pex8: pex8delta (deletion, cell growth assay) PMID:37787768
- pfa3: pfa3delta (deletion, cell growth assay) PMID:37787768
- pfa5: pfa5delta (deletion, cell growth assay) PMID:37787768
- pfd3: pfd3delta (deletion, cell growth assay) PMID:37787768
- pfd4: pfd4delta (deletion, cell growth assay) PMID:37787768
- pfd5: pfd5delta (deletion, cell growth assay) PMID:37787768
- pfd6: pfd6delta (deletion, cell growth assay) PMID:37787768
- pfl6: pfl6delta (deletion, cell growth assay) PMID:37787768
- pgl1: pgl1delta (deletion, cell growth assay) PMID:37787768
- pgm2: pgm2delta (deletion, cell growth assay) PMID:37787768
- pgt1: pgt1delta (deletion, cell growth assay) PMID:37787768
- pho841 (inorganic phosphate transporter Pho841): pho841delta (deletion, cell growth assay) PMID:37787768
- php3: php3delta (deletion, cell growth assay) PMID:37787768
- php5: php5delta (deletion, cell growth assay) PMID:37787768
- pht1: pht1delta (deletion, cell growth assay) PMID:37787768
- phx1: phx1delta (deletion, cell viability assay) PMID:34984977
- pib2: pib2delta (deletion, cell growth assay) PMID:37787768
- pik3: pik3delta (deletion, cell growth assay) PMID:37787768
- pka1: pka1delta (deletion, cell growth assay) PMID:37787768
- pku70: pku70delta (deletion, cell growth assay) PMID:37787768
- pku80: pku80delta (deletion, cell growth assay) PMID:37787768
- plb3: plb3delta (deletion, cell growth assay) PMID:37787768
- plc1: plc1delta (deletion, cell growth assay) PMID:37787768
- pld1 (phospholipase D Pld1): pld1delta (deletion, cell growth assay) PMID:37787768
- pli1: pli1delta (deletion, cell growth assay) PMID:37787768
- plt1: plt1delta (deletion, cell growth assay) PMID:37787768
- pmp1: pmp1delta (deletion, cell growth assay) PMID:37787768
- pmt1: pmt1delta (deletion, cell growth assay) PMID:37787768
- pmt3: pmt3delta (deletion, cell growth assay) PMID:37787768
- png1: png1delta (deletion, cell growth assay) PMID:37787768
- png2: png2delta (deletion, cell growth assay) PMID:37787768
- pob3: pob3delta (deletion, cell growth assay) PMID:37787768
- pof11: pof11delta (deletion, cell growth assay) PMID:37787768
- pof12: pof12delta (deletion, cell growth assay) PMID:37787768
- pof15: pof15delta (deletion, cell growth assay) PMID:37787768
- pof7: pof7delta (deletion, cell growth assay) PMID:37787768
- pom1 (DYRK family cell polarity protein kinase Pom1): pom1delta (deletion, cell growth assay) PMID:37787768
- pop2: pop2delta (deletion, cell growth assay) PMID:37787768
- pos5 (NADH kinase Pos5): pos5delta (deletion, cell growth assay) PMID:37787768
- poz1: poz1delta (deletion, cell growth assay) PMID:37787768
- ppa2: ppa2delta (deletion, cell growth assay) PMID:37787768
- ppa3: ppa3delta (deletion, cell growth assay) PMID:37787768
- ppi1: ppi1delta (deletion, cell growth assay) PMID:37787768
- ppk13: ppk13delta (deletion, cell growth assay) PMID:37787768
- ppk15: ppk15delta (deletion, cell growth assay) PMID:37787768
- ppk16: ppk16delta (deletion, cell growth assay) PMID:37787768
- ppk18: ppk18delta (deletion, cell growth assay) PMID:37787768
- ppk25: ppk25delta (deletion, cell growth assay) PMID:37787768
- ppk38 (Ark1/Prk1 family protein kinase Ppk38): ppk38delta (deletion, cell growth assay) PMID:37787768
- ppm1: ppm1delta (deletion, cell growth assay) PMID:37787768
- ppm2: ppm2delta (deletion, cell growth assay) PMID:37787768
- ppn1 (cleavage and polyadenylation specificity factor complex-associated protein): ppn1delta (deletion, cell growth assay) PMID:37787768
- ppr1: ppr1delta (deletion, cell growth assay) PMID:37787768
- ppr3: ppr3delta (deletion, cell growth assay) PMID:37787768
- ppr4: ppr4delta (deletion, cell growth assay) PMID:37787768
- ppr5: ppr5delta (deletion, cell growth assay) PMID:37787768
- ppr7: ppr7delta (deletion, cell growth assay) PMID:37787768
- ppr8: ppr8delta (deletion, cell growth assay) PMID:37787768
- pqr1: pqr1delta (deletion, cell growth assay) PMID:37787768
- prf1: prf1delta (deletion, cell growth assay) PMID:37787768
- prl65: prl65delta (deletion, cell growth assay) PMID:37787768
- pro1: pro1delta (deletion, cell growth assay) PMID:37787768
- pro2: pro2delta (deletion, cell growth assay) PMID:37787768
- prp17: prp17delta (deletion, cell growth assay) PMID:37787768
- prw1: prw1delta (deletion, cell growth assay) PMID:37787768
- prz1: prz1delta (deletion, cell growth assay) PMID:37787768
- psd3: psd3delta (deletion, cell growth assay) PMID:37787768
- psg1: psg1delta (deletion, cell growth assay) PMID:37787768
- psg2: psg2delta (deletion, cell growth assay) PMID:37787768
- psy2: psy2delta (deletion, cell growth assay) PMID:37787768
- ptc1: ptc1delta (deletion, cell growth assay) PMID:37787768
- ptc3 (protein phosphatase PP2C catalytic subunit Ptc3): ptc3delta (deletion, cell growth assay) PMID:37787768
- ptc4: ptc4delta (deletion, cell growth assay) PMID:37787768
- ptf1: ptf1delta (deletion, cell growth assay) PMID:37787768
- ptf2: ptf2delta (deletion, cell growth assay) PMID:37787768
- ptp4: ptp4delta (deletion, cell growth assay) PMID:37787768
- pub3: pub3delta (deletion, cell growth assay) PMID:37787768
- puc1: puc1delta (deletion, cell growth assay) PMID:37787768
- puf1: puf1delta (deletion, cell growth assay) PMID:37787768
- puf2: puf2delta (deletion, cell growth assay) PMID:37787768
- puf5: puf5delta (deletion, cell growth assay) PMID:37787768
- puf6 (Puf family RNA-binding protein Puf6): puf6delta (deletion, cell growth assay) PMID:37787768
- pun1: pun1delta (deletion, cell growth assay) PMID:37787768
- pus1: pus1delta (deletion, cell growth assay) PMID:37787768
- pus7: pus7delta (deletion, cell growth assay) PMID:37787768
- put1: put1delta (deletion, cell growth assay) PMID:37787768
- put2: put2delta (deletion, cell growth assay) PMID:37787768
- pvg2 (Golgi 4,6-pyruvylated galactose (PvGal) residue biosynthesis protein Pvg2): pvg2delta (deletion, cell growth assay) PMID:37787768
- pvg3: pvg3delta (deletion, cell growth assay) PMID:37787768
- pvg5: pvg5delta (deletion, cell growth assay) PMID:37787768
- pxa1: pxa1delta (deletion, cell growth assay) PMID:37787768
- pxp2: pxp2delta (deletion, cell growth assay) PMID:37787768
- pxr1: pxr1delta (deletion, cell growth assay) PMID:37787768
- pyp1: pyp1delta (deletion, cell viability assay) PMID:34984977
- pzh1: pzh1delta (deletion, cell growth assay) PMID:22343349
- qcr8: qcr8delta (deletion, cell growth assay) PMID:37787768
- qng1: qng1delta (deletion, cell growth assay) PMID:37787768
- qtr1: qtr1delta (deletion, cell growth assay) PMID:37787768
- rad24: rad24delta (deletion, cell growth assay) PMID:37787768
- rad26: rad26delta (deletion, cell growth assay) PMID:37787768
- rad31: rad31delta (deletion, cell growth assay) PMID:37787768
- rad50: rad50delta (deletion, cell growth assay) PMID:37787768
- rad52: rad52delta (deletion, cell growth assay) PMID:37787768
- rad55: rad55delta (deletion, cell growth assay) PMID:37787768
- rad57: rad57delta (deletion, cell growth assay) PMID:37787768
- raf1: raf1delta (deletion, cell growth assay) PMID:37787768
- rav1: rav1delta (deletion, cell growth assay) PMID:37787768
- rbm10: rbm10delta (deletion, cell growth assay) PMID:37787768
- rbm17: rbm17delta (deletion, cell growth assay) PMID:37787768
- rcd1: rcd1delta (deletion, cell growth assay) PMID:37787768
- rcf2: rcf2delta (deletion, cell growth assay) PMID:37787768
- rdh54: rdh54delta (deletion, cell growth assay) PMID:37787768
- rdi1: rdi1delta (deletion, cell growth assay) PMID:37787768
- rdl2: rdl2delta (deletion, cell growth assay) PMID:37787768
- rdp1: rdp1delta (deletion, cell growth assay) PMID:37787768
- rec14: rec14delta (deletion, cell growth assay) PMID:37787768
- rec15 (meiotic recombination protein Rec15): rec15delta (deletion, cell growth assay) PMID:37787768
- rec27: rec27delta (deletion, cell growth assay) PMID:37787768
- rec7: rec7delta (deletion, cell growth assay) PMID:37787768
- rec8: rec8delta (deletion, cell growth assay) PMID:37787768
- reg1: reg1delta (deletion, cell growth assay) PMID:37787768
- rep2: rep2delta (deletion, cell growth assay) PMID:37787768
- rer1: rer1delta (deletion, cell growth assay) PMID:37787768
- res2: res2delta (deletion, cell growth assay) PMID:37787768
- rev3: rev3delta (deletion, cell growth assay) PMID:37787768
- rex1: rex1delta (deletion, cell growth assay) PMID:37787768
- rga1: rga1delta (deletion, cell growth assay) PMID:37787768
- rga6: rga6delta (deletion, cell growth assay) PMID:37787768
- rga7 (Rho-type GTPase-activating protein Rga7): rga7delta (deletion, cell growth assay) PMID:37787768
- rgf2: rgf2delta (deletion, cell growth assay) PMID:37787768
- rgp1 (protein sat1): rgp1delta (deletion, cell growth assay) PMID:37787768
- rhp14: rhp14delta (deletion, cell growth assay) PMID:37787768
- rhp26: rhp26delta (deletion, cell growth assay) PMID:37787768
- rhp41: rhp41delta (deletion, cell growth assay) PMID:37787768
- rhp42: rhp42delta (deletion, cell growth assay) PMID:37787768
- ric1: ric1delta (deletion, cell growth assay) PMID:37787768
- rip1: rip1delta (deletion, cell growth assay) PMID:37787768
- rlc1: rlc1delta (deletion, cell growth assay) PMID:37787768
- rnf10: rnf10delta (deletion, cell growth assay) PMID:37787768
- rnf13: rnf13delta (deletion, cell growth assay) PMID:37787768
- rnf170: rnf170delta (deletion, cell growth assay) PMID:37787768
- rnh1: rnh1delta (deletion, cell growth assay) PMID:37787768
- rod1: rod1delta (deletion, cell growth assay) PMID:37787768
- rog1: rog1delta (deletion, cell growth assay) PMID:37787768
- rpb9: rpb9delta (deletion, cell growth assay) PMID:37787768
- rpl1001: rpl1001delta (deletion, cell growth assay) PMID:37787768
- rpl1101: rpl1101delta (deletion, cell growth assay) PMID:37787768
- rpl1102: rpl1102delta (deletion, cell growth assay) PMID:37787768
- rpl1202 (60S ribosomal protein uL11): rpl1202delta (deletion, cell growth assay) PMID:37787768
- rpl15: rpl15delta (deletion, cell growth assay) PMID:37787768
- rpl1502: rpl1502delta (deletion, cell growth assay) PMID:37787768
- rpl1601: rpl1601delta (deletion, cell growth assay) PMID:37787768
- rpl1602: rpl1602delta (deletion, cell growth assay) PMID:37787768
- rpl1702: rpl1702delta (deletion, cell growth assay) PMID:37787768
- rpl1801: rpl1801delta (deletion, cell growth assay) PMID:37787768
- rpl1902: rpl1902delta (deletion, cell growth assay) PMID:37787768
- rpl2001: rpl2001delta (deletion, cell growth assay) PMID:37787768
- rpl2002 (60S ribosomal protein eL20): rpl2002delta (deletion, cell growth assay) PMID:37787768
- rpl2301: rpl2301delta (deletion, cell growth assay) PMID:37787768
- rpl2401: rpl2401delta (deletion, cell growth assay) PMID:37787768
- rpl2402: rpl2402delta (deletion, cell growth assay) PMID:37787768
- rpl2802: rpl2802delta (deletion, cell growth assay) PMID:37787768
- rpl29: rpl29delta (deletion, cell growth assay) PMID:37787768
- rpl3202: rpl3202delta (deletion, cell growth assay) PMID:37787768
- rpl3602: rpl3602delta (deletion, cell growth assay) PMID:37787768
- rpl3703: rpl3703delta (deletion, cell growth assay) PMID:37787768
- rpl3801: rpl3801delta (deletion, cell growth assay) PMID:37787768
- rpl3802: rpl3802delta (deletion, cell growth assay) PMID:37787768
- rpl39: rpl39delta (deletion, cell growth assay) PMID:37787768
- rpl4302 (60S ribosomal protein eL43): rpl4302delta (deletion, cell growth assay) PMID:37787768
- rpl501: rpl501delta (deletion, cell growth assay) PMID:37787768
- rpl502: rpl502delta (deletion, cell growth assay) PMID:37787768
- rpl702: rpl702delta (deletion, cell growth assay) PMID:37787768
- rpl801: rpl801delta (deletion, cell growth assay) PMID:37787768
- rpl901: rpl901delta (deletion, cell growth assay) PMID:37787768
- rpm1: rpm1delta (deletion, cell growth assay) PMID:37787768
- rpm2: rpm2delta (deletion, cell growth assay) PMID:37787768
- rpp101: rpp101delta (deletion, cell growth assay) PMID:37787768
- rpp102: rpp102delta (deletion, cell growth assay) PMID:37787768
- rpp103: rpp103delta (deletion, cell growth assay) PMID:37787768
- rpp201: rpp201delta (deletion, cell growth assay) PMID:37787768
- rps1001: rps1001delta (deletion, cell growth assay) PMID:37787768
- rps1101: rps1101delta (deletion, cell growth assay) PMID:37787768
- rps1201 (40S ribosomal protein eS12): rps1201delta (deletion, cell growth assay) PMID:37787768
- rps1602 (40S ribosomal protein uS9): rps1602delta (deletion, cell growth assay) PMID:37787768
- rps2201 (40S ribosomal protein uS8): rps2201delta (deletion, cell growth assay) PMID:37787768
- rps23: rps23delta (deletion, cell growth assay) PMID:37787768
- rps2302: rps2302delta (deletion, cell growth assay) PMID:37787768
- rps2401 (40S ribosomal protein eS24): rps2401delta (deletion, cell growth assay) PMID:37787768
- rps2801: rps2801delta (deletion, cell growth assay) PMID:37787768
- rps2802: rps2802delta (deletion, cell growth assay) PMID:37787768
- rps3002: rps3002delta (deletion, cell growth assay) PMID:37787768
- rps602: rps602delta (deletion, cell growth assay) PMID:37787768
- rps801: rps801delta (deletion, cell growth assay) PMID:37787768
- rqc2: rqc2delta (deletion, cell growth assay) PMID:37787768
- rqh1: rqh1delta (deletion, cell growth assay) PMID:37787768
- rqt2: rqt2delta (deletion, cell growth assay) PMID:37787768
- rqt3: rqt3delta (deletion, cell growth assay) PMID:37787768
- rqt4 (transcription coactivator Rqt4): rqt4delta (deletion, cell growth assay) PMID:37787768
- rrp16: rrp16delta (deletion, cell growth assay) PMID:37787768
- rrp17: rrp17delta (deletion, cell growth assay) PMID:37787768
- rrp2: rrp2delta (deletion, cell growth assay) PMID:37787768
- rrp8: rrp8delta (deletion, cell growth assay) PMID:37787768
- rsa1 (ribosome assembly protein): rsa1delta (deletion, cell growth assay) PMID:37787768
- rsa3: rsa3delta (deletion, cell growth assay) PMID:37787768
- rsc1: rsc1delta (deletion, cell growth assay) PMID:37787768
- rsc4: rsc4delta (deletion, cell growth assay) PMID:37787768
- rsv1: rsv1delta (deletion, cell growth assay) PMID:37787768
- rsv2: rsv2delta (deletion, cell growth assay) PMID:34984977; rsv2delta (deletion, cell growth assay) PMID:37787768
- rtf2: rtf2delta (deletion, cell growth assay) PMID:37787768
- rtn1: rtn1delta (deletion, cell growth assay) PMID:37787768
- rud3: rud3delta (deletion, cell growth assay) PMID:37787768
- rxt2: rxt2delta (deletion, cell growth assay) PMID:37787768
- ryh1: ryh1delta (deletion, cell growth assay) PMID:37787768
- sac32: sac32delta (deletion, cell growth assay) PMID:37787768
- saf1: saf1delta (deletion, cell growth assay) PMID:37787768
- sal3: sal3delta (deletion, cell growth assay) PMID:37787768
- san1: san1delta (deletion, cell growth assay) PMID:37787768
- scd2: scd2delta (deletion, cell growth assay) PMID:37787768
- sco1: sco1delta (deletion, cell growth assay) PMID:37787768
- scs7: scs7delta (deletion, cell growth assay) PMID:37787768
- sdc1: sdc1delta (deletion, cell growth assay) PMID:37787768
- sde2: sde2delta (deletion, cell growth assay) PMID:37787768
- sdg1: sdg1delta (deletion, cell growth assay) PMID:37787768
- sdh1: sdh1delta (deletion, cell viability assay) PMID:34984977
- sdh2: sdh2delta (deletion, cell viability assay) PMID:34984977
- sdu1: sdu1delta (deletion, cell growth assay) PMID:37787768
- sec28: sec28delta (deletion, cell growth assay) PMID:37787768
- sec6102: ssh1delta (deletion, cell growth assay) PMID:37787768
- sec65: sec65delta (deletion, cell growth assay) PMID:37787768
- sec67: sec67delta (deletion, cell growth assay) PMID:37787768
- sec71: sec71delta (deletion, cell growth assay) PMID:37787768
- sec72: sec72delta (deletion, cell growth assay) PMID:37787768
- seh1: seh1delta (deletion, cell growth assay) PMID:37787768
- sen1: sen1delta (deletion, cell growth assay) PMID:37787768
- sep1: sep1delta (deletion, cell growth assay) PMID:37787768
- set1 (histone H3-K4 methyltransferase Set1): set1delta (deletion, cell growth assay) PMID:37787768
- set11: set11delta (deletion, cell growth assay) PMID:37787768
- set6: set6delta (deletion, cell growth assay) PMID:37787768
- set7: set7delta (deletion, cell growth assay) PMID:37787768
- set8: set8delta (deletion, cell growth assay) PMID:37787768
- sfp47 (SH3 domain-containing protein): sfp47delta (deletion, cell growth assay) PMID:37787768
- sfr1: sfr1delta (deletion, cell growth assay) PMID:37787768
- sft1: sft1delta (deletion, cell growth assay) PMID:37787768
- sft2: sft2delta (deletion, cell growth assay) PMID:37787768
- shd1: shd1delta (deletion, cell growth assay) PMID:37787768
- she9: she9delta (deletion, cell growth assay) PMID:37787768
- shm1: shm1delta (deletion, cell growth assay) PMID:37787768
- sib1: sib1delta (deletion, cell growth assay) PMID:37787768
- sib2: sib2delta (deletion, cell growth assay) PMID:37787768
- sib3 (siderophore-iron biosynthesis protein): sib3delta (deletion, cell growth assay) PMID:37787768
- sil1 (protein Sil1): sil1delta (deletion, cell growth assay) PMID:37787768
